GO term: regulation of excitatory synapse assembly
Species: Mus musculus
Database: Gene Ontology annotations
Description: Any process that modulates the frequency, rate or extent of excitatory synapse assembly.
Identifier: GO:1904889
Synonyms: regulation of excitatory synapse formation
Parent terms: is a regulation of synapse assembly
Regulates: regulates excitatory synapse assembly
Child terms with annotated genes: regulation of postsynaptic density assembly (23); negative regulation of excitatory synapse assembly (2); positive regulation of excitatory synapse assembly (6)
Aspect: biological process
Evidence codes: IDA direct assay

Genes annotated directly (1):
- Clstn3 (calsyntenin 3): involved in, IDA PMID:32434929

Further genes annotated to more specific terms (30):
- Sema4a (sema domain, immunoglobulin domain (Ig), transmembrane domain (TM) and short cytoplasmic domain, (semaphorin) 4A)
- Grid2 (glutamate receptor, ionotropic, delta 2)
- Lrrc4c (leucine rich repeat containing 4C)
- Wnt7a (WNT family member 7A)
- Cbln1 (cerebellin 1 precursor protein)
- Caskin1 (CASK interacting protein 1)
- Ptprd (protein tyrosine phosphatase receptor type D)
- Iqsec2 (IQ motif and Sec7 domain 2)
- Ptk2b (PTK2 protein tyrosine kinase 2 beta)
- Nrxn1 (neurexin I)
- Lrrtm2 (leucine rich repeat transmembrane neuronal 2)
- Il1rap (interleukin 1 receptor accessory protein)
- Lats1 (large tumor suppressor)
- Fgfr1 (fibroblast growth factor receptor 1)
- Abi3 (ABI family member 3)
- Cript (cysteine-rich PDZ-binding protein)
- Abi3bp (ABI family member 3 binding protein)
- Lrrc4b (leucine rich repeat containing 4B)
- Cdkl5 (cyclin dependent kinase like 5)
- Nlgn1 (neuroligin 1)
- Ptprs (protein tyrosine phosphatase receptor type S)
- Sipa1l1 (signal-induced proliferation-associated 1 like 1)
- Prickle2 (prickle planar cell polarity protein 2)
- Ptpn13 (protein tyrosine phosphatase, non-receptor type 13)
- Lrfn4 (leucine rich repeat and fibronectin type III domain containing 4)
- Lrrtm1 (leucine rich repeat transmembrane neuronal 1)
- Lrfn1 (leucine rich repeat and fibronectin type III domain containing 1)
- Prickle1 (prickle planar cell polarity protein 1)
- Dlg4 (discs large MAGUK scaffold protein 4)
- Vstm5 (V-set and transmembrane domain containing 5)
